Organism: Homo sapiens
Source: DGIdb

Targets (13):
- AQP4 (aquaporin 4): DTC
- CA1 (carbonic anhydrase 1): inhibitor; ChEMBL, GuideToPharmacology, TEND, TTD, TdgClinicalTrial
- CA12 (carbonic anhydrase 12): inhibitor; ChEMBL, DTC
- CA13 (carbonic anhydrase 13): inhibitor; ChEMBL
- CA14 (carbonic anhydrase 14): inhibitor; ChEMBL, GuideToPharmacology
- CA2 (carbonic anhydrase 2): inhibitor; ChEMBL, TTD
- CA3 (carbonic anhydrase 3): inhibitor; ChEMBL
- CA4 (carbonic anhydrase 4): inhibitor; ChEMBL
- CA5A (carbonic anhydrase 5A): inhibitor; ChEMBL
- CA5B (carbonic anhydrase 5B): inhibitor; ChEMBL
- CA6 (carbonic anhydrase 6): inhibitor; ChEMBL
- CA7 (carbonic anhydrase 7): inhibitor; ChEMBL, GuideToPharmacology
- CA9 (carbonic anhydrase 9): inhibitor; ChEMBL

Compound: ETHOXZOLAMIDE
